histone H4K16 deacetylase activity, NAD-dependent
Mus musculus, Gene Ontology annotations

Catalysis of the reaction: histone H4 N6-acetyl-L-lysine (position 16) + NAD+ + H2O = histone H4 L-lysine (position 16) + 2''-O-acetyl-ADP-D-ribose + nicotinamide. This reaction transfers an acetyl group attached to a lysine residue in H4K16 to NAD, producing nicotinamide.

Identifier: GO:0046970
Synonyms: NAD-dependent histone deacetylase activity (H4-K16 specific); NAD-dependent histone H4-K16 deacetylase activity; NAD-dependent histone H4K16 deacetylase activity
Parent terms: is a histone deacetylase activity, NAD-dependent; is a histone H4K deacetylase activity
Aspect: molecular function
Evidence codes: IBA biological aspect of ancestor; IEA electronic annotation; ISO sequence orthology; ISS sequence or structural similarity

Genes annotated directly (2):
- Sirt2 (sirtuin 2): enables, ISS; IEA; ISO
- Sirt1 (sirtuin 1): enables, IBA; IEA; ISO
